Salivirus NG-J1 VP3
Homo sapiens, Enrichr library Virus-Host PPI P-HIPSTer 2020

Set type: human proteins that interact, or are predicted to interact, with a virus or viral protein
Resource: http://phipster.org/

Genes (13):
- EP300 (EP300 lysine acetyltransferase)
- VCAM1 (vascular cell adhesion molecule 1)
- APP (amyloid beta precursor protein)
- GRB2 (growth factor receptor bound protein 2)
- BRCA1 (BRCA1 DNA repair associated)
- ATM (ATM serine/threonine kinase)
- STAT1 (signal transducer and activator of transcription 1)
- ICAM1 (intercellular adhesion molecule 1)
- STAT3 (signal transducer and activator of transcription 3)
- SRC (SRC proto-oncogene, non-receptor tyrosine kinase)
- FN1 (fibronectin 1)
- CD8A (CD8 subunit alpha)
- NPM1 (nucleophosmin 1)
